Organism: Homo sapiens
Source: ChEA3 tissue library, prostate
Content: genes co-expressed with the factor in samples of this tissue

Co-expressed genes (300):
TTK NPM1 SPDL1 EZH2 TNPO3 RFC4 PRIM1 NUDCD1 RAD54B CIP2A PSMG1 CUL1 ERCC6L NCAPG BUB1B ZW10 FBXO5 NEIL3 NCAPG2 PSMC2 PUS7 CDKN3 KNSTRN KIF4A RRM1
ACTL6A CDC45 RACGAP1 HSPA9 CCT5 RAD51AP1 FANCB KIF24 BRIX1 RAN PLK4 CPSF3 ALYREF WDR43 DIAPH3 GGH E2F7 PWP1 ARMC1 HJURP RRP36 CDC23 TEX30 TIPIN TPX2
EIF2S1 NDC80 TCF19 BUD31 DDX50 MELK DNAJC9 KIF11 DBF4 WDR36 FEN1 CCT6A DSCC1 EXO1 MAD2L1 ECT2 PCNA DPM1 MGME1 DIMT1 ZNF367 RINT1 ARHGAP11A MTIF2 AURKA
SMC2 RECQL CEP55 BUB1 PTTG1 SET KPNA2 GAS2L3 BIRC5 DEK DCK MRPL39 CENPQ TTC1 NT5C3A PDAP1 MCM10 CISD1 POC5 BLM CCNA2 RRM2 SBDSP1 EIF2S2 ANLN
DDIAS DNA2 CHRAC1 ABCF2 WDHD1 DDX21 NOL11 NUSAP1 DDX39A SLBP CKAP5 ILF2 NUF2 DTL SRPK1 NEDD1 SNRPC MSANTD3 CDCA5 CCDC43 PPM1G POLE3 LRR1 SSBP1 ALKBH8
LIN9 PPIL1 POLR3F FBXO45 HMMR HAUS6 CCNE2 BUB3 IPO5 RHNO1 KIF20A RIOK2 KIF14 CCNB2 TFAM GART POLA1 MIS18A INTS13 ZWILCH PTDSS1 SSRP1 C9orf40 SUPT16H NCAPH
HMGB2 PRMT3 MAK16 PCMT1 TOPBP1 ATF1 NUP205 DEPDC1B ASF1B PHF5A ACP1 KIFC1 E2F8 WDR46 CSTF2 MRPS17 FANCM TOMM5 THAP1 GPN3 NOP16 ZWINT PRELID1 MND1 KIF23
KIF15 KNL1 WDR76 MTHFD1 CENPA CENPH DTD1 GARS1 MTERF3 TYMS PFDN2 FANCI MRPS30 PRC1 PDHA1 SLF1 SKA2 TAF2 MRPL13 C18orf54 BCCIP CENPI XRCC4 MTFR2 CHEK1
PSMC3IP C4orf46 MTNAP1 DEPDC1 CFAP20 NOAZFP VDAC2 DUS4L CDC25A XRCC5 LSM3 CENPO GON7 MTHFD2 GEMIN5 MASTL POLQ XRCC6 TRMT6 RFC5 SMC4 PUM3 RRS1 SNRPB2 RBL1
TARS1 GTPBP4 RAD18 PSMD1 STIP1 YBX1 PSMD12 PINX1 DENR MRM2 KATNA1 CDK2 CDCA2 PFDN1 EEF1E1 CKLF MRPL58 FIGNL1 PPIF HAUS1 TMPO CDC6 COX10 KIF2C SKA3
HYLS1 UTP15 MCM4 RBBP7 HCCS LTV1 BOD1 TUBA1B PARPBP IARS1 KPNB1 CHCHD4 SNRPG CKS1B MCMBP ADK ATAD2 PHB1 ASPM ZFR TRIM37 KIF18A ISOC1 PBK COPS3
TRIAP1 GRPEL2 UBR7 PSMD2 NUP107 PPP1R14B MSANTD4 BZW2 INCENP TBC1D31 UBA2 HNRNPF RP11-423H2.1 TMEM70 MKI67 COQ2 POLD3 TPRKB TROAP MAGOHB CIT HAT1 LSM5 NDC1 MALSU1

Transcription factor: CHCHD3 (coiled-coil-helix-coiled-coil-helix domain containing 3)
